Organism: Homo sapiens
Source: Enrichr library Rare Diseases AutoRIF ARCHS4 Predictions
Set type: genes associated with a disease
Resource: https://amp.pharm.mssm.edu/geneshot/

Genes (200):
ABCC1, ANAPC2, ANXA11, AP1B1, APH1A, AQP8, ARF1, ARHGEF18, ARHGEF5, ARPC1B, ATP13A1, ATP1A1, ATP2A3, AUP1, B3GNT3, BAK1, CA4, CANT1, CAPN1, CAPN15, CAPZB, CARM1, CCAR2, CCDC71, CD9,
CDC37, CDH17, CDX1, CDX2, CHERP, CHMP4B, CHTF8, CLASRP, CLCA4, CLDN23, CLDN7, CLPTM1, CLUH, CMTR1, CNNM4, CORO1B, CSK, DCAF15, DDX54, DHX37, DNM2, DPP7, EIF3B, EIF4G1, EIF4H,
EIF5A, ELF4, ENTPD8, EPCAM, ESRRA, ETHE1, ETS2, FABP1, FAM120A, FAM3D, FCGBP, FLII, FPGS, FUT3, FXYD3, GAK, GANAB, GATAD2A, GCM2, GCN1, GMDS, GNB2, GPA33, GPR15LG, HDAC1,
HLA-A, HLA-DRB1, HNRNPL, HNRNPUL1, HSD11B2, IGHA2, INF2, INTS1, IRAK1, ISY1-RAB43, KDM5C, KHSRP, KLF16, KRT20, LAMP1, LGALS4, LGALS9, LMNB2, LRP10, LRRC59, LRRC61, LSR, LYPD8, MAPKAPK2, MGAT1,
MGAT4B, MISP, MOGS, MS4A12, MTA2, MUC13, MVP, MYBBP1A, MYO1D, NFKB2, NOP9, NUCB1, NXPE4, OGFR, PAX1, PCNX3, PDIA3, PDLIM1, PES1, PFKL, PFN1, PHGR1, PHRF1, PIM3, PLCB3,
PNPLA6, PPAN, PPP4C, PPP6R1, PRKCSH, PRPF19, PRRC2A, PSMD3, PTBP1, RAB1B, RAB35, RAB5C, RALY, RAVER1, RELB, RER1, REXO1, RPS6KA1, RPS6KA4, SART1, SCAF1, SCAMP2, SDCBP2, SDF4, SEC61A1,
SEPTIN9, SF1, SF3A2, SLC17A5, SLC26A2, SLC26A3, SLC4A2, SLC9A3, SMARCD2, SMG5, SOCS1, SQOR, SRC, SRRT, ST14, STAT6, STRN4, SURF4, SYVN1, SZRD1, TAGLN2, TAOK2, TAP1, TICAM1, TMBIM1,
TMED9, TMEM259, TMEM54, TNFRSF14, TNFSF9, TNIP1, TRABD, TRAF7, TRIM28, TRIM31, TRIP10, TSPAN8, U2AF2, UBTF, UNC93B1, UPF1, VDR, VILL, WDR1, WDR5, XAB2, ZBED10P, ZC3H12A, ZDHHC5, ZG16

Gene list: Parathyroid cancer childhood
